Organism: Homo sapiens
Source: miEAA, miRTarBase mature

microRNAs (34):
hsa-let-7b-5p, hsa-miR-570-3p, hsa-miR-6502-3p, hsa-miR-6786-3p, hsa-miR-93-3p, hsa-miR-1262, hsa-miR-548ap-3p, hsa-miR-4471, hsa-miR-3124-3p, hsa-miR-488-3p, hsa-miR-375-3p, hsa-miR-4786-3p, hsa-miR-8059, hsa-miR-187-3p, hsa-miR-548aa, hsa-miR-3074-5p, hsa-miR-6739-3p, hsa-miR-6776-5p, hsa-miR-4655-5p, hsa-miR-5681a, hsa-miR-6736-5p, hsa-miR-4701-3p, hsa-miR-7152-5p, hsa-miR-3127-3p, hsa-miR-6742-3p,
hsa-miR-7851-3p, hsa-miR-4766-5p, hsa-miR-6730-5p, hsa-miR-6871-5p, hsa-miR-548t-3p, hsa-miR-6765-3p, hsa-miR-6756-3p, hsa-miR-642b-5p, hsa-miR-1292-5p

microRNA set: CCDC115
